Organism: Homo sapiens
Source: miEAA, miRWalk GO mature

microRNAs (33):
- hsa-miR-33a-5p
- hsa-miR-20a-5p
- hsa-let-7e-5p
- hsa-miR-103a-3p
- hsa-miR-183-5p
- hsa-miR-145-5p
- hsa-miR-769-5p
- hsa-miR-24-3p
- hsa-miR-10a-5p
- hsa-miR-342-5p
- hsa-miR-30a-5p
- hsa-miR-215-5p
- hsa-miR-143-3p
- hsa-miR-130b-3p
- hsa-miR-26b-5p
- hsa-miR-296-3p
- hsa-miR-93-3p
- hsa-miR-22-3p
- hsa-miR-124-3p
- hsa-miR-324-3p
- hsa-miR-335-5p
- hsa-miR-320a-3p
- hsa-miR-331-3p
- hsa-miR-16-5p
- hsa-let-7c-5p
- hsa-miR-1-3p
- hsa-miR-92a-3p
- hsa-miR-181b-5p
- hsa-miR-155-5p
- hsa-miR-192-5p
- hsa-miR-148b-3p
- hsa-miR-193b-3p
- hsa-miR-17-5p

microRNA set: GO0016591 dna directed rna polymerase ii holoenzyme
